Organism: Homo sapiens
Source: CellMarker 2.0
Tissue: Epithelium
Condition: normal

Marker genes (1):
- PTPRC (protein tyrosine phosphatase receptor type C): reported as CD45; experiment (PMID 31844660)

Cell type: White blood cell, Epithelium
Cell Ontology: CL:0000738
Papers: Characterizing smoking-induced transcriptional heterogeneity in the human bronchial epithelium at single-cell resolution. Science advances 2019 (PMID 31844660)
